Experiment (factor, cell type, genome): CTCF ENDOTHELIALCELLOFUMBILICALVEIN HG19
Species: Homo sapiens
Database: ChEA3, ENCODE ChIP-seq library
Content: genes bound by the factor in one ENCODE ChIP-seq experiment

Putative targets (3174):
AAAS, AACS, AADAT, AAMP, AANAT, AARS2, AARSD1, ABCA15P, ABCA17P, ABCA2, ABCA3, ABCB10, ABCB7, ABCC10, ABCC3, ABCD2, ABCD4, ABCE1, ABHD1, ABHD14A, ABHD14A-ACY1, ABHD5, ABHD6, ABHD8, ABI1,
ABLIM3, ABO, ABR, ACAD10, ACADS, ACAT1, ACBD4, ACBD5, ACBD6, ACBD7, ACCS, ACD, ACER2, ACKR3, ACO1, ACOT13, ACP2, ACSL1, ACSL4, ACTA2, ACTB, ACTL10, ACTL8, ACTR6, ACYP2,
ADAM17, ADAM19, ADAM22, ADAM30, ADAM32, ADAMTS1, ADAMTS17, ADAMTS18, ADAMTSL5, ADAP1, ADCK5, ADCYAP1, ADD2, ADGRG3, ADIPOR2, ADORA2B, ADPGK, ADPRS, ADRM1, ADSL, ADSS2, AEN, AFF1, AFMID, AGAP2,
AGAP2-AS1, AGBL3, AGFG1, AGGF1, AGMO, AGO1, AGPAT5, AHCY, AHCYL1, AJUBA, AK4, AK5, AKAP1, AKAP8L, AKR1B1, ALAD, ALAS1, ALCAM, ALDH5A1, ALDH6A1, ALDH7A1, ALG10, ALG10B, ALG13, ALG3,
ALG5, ALG6, ALG9, ALKBH2, ALKBH3, ALKBH5, ALOXE3, ALPL, AMFR, AMN1, AMOTL1, ANAPC16, ANAPC2, ANAPC4, ANAPC7, ANG, ANGPT2, ANK3, ANKFY1, ANKH, ANKIB1, ANKK1, ANKRD10, ANKRD13D, ANKRD18DP,
ANKRD2, ANKRD20A11P, ANKRD20A2P, ANKRD20A3P, ANKRD20A4P, ANKRD20A5P, ANKRD30BL, ANKRD31, ANKRD39, ANKRD44, ANKRD45, ANKRD46, ANKRD52, ANKRD6, ANKRD63, ANKS6, ANO3, ANO6, ANOS1, ANP32B, ANTKMT, ANTXR1, ANXA2P2, ANXA5, ANXA7,
AOX1, AP2A2, AP3M2, AP4B1, AP4E1, AP5M1, APBA3, APBB1, APBB2, API5, APOBEC3F, APOL1, APOO, APTX, AQP3, AQR, AR, ARB2A, ARF1, ARF4, ARFGEF2, ARFGEF3, ARHGAP10, ARHGAP11A, ARHGAP18,
ARHGAP22, ARHGAP29, ARHGAP40, ARHGDIA, ARHGEF16, ARHGEF2, ARHGEF37, ARIH1, ARIH2, ARL1, ARL2, ARL2-SNX15, ARL2BP, ARL4A, ARL8B, ARMC10, ARMC12, ARMC5, ARMCX5-GPRASP2, ARPC3, ARPC4-TTLL3, ARPP19, ARSA, ARSG, ARSJ,
ARSK, ARV1, ARVCF, ARX, ASAH1, ASB3, ASB6, ASB8, ASF1A, ASNSD1, ATAD1, ATAD2, ATAD2B, ATAD3B, ATE1, ATG16L1, ATG16L2, ATG2A, ATG4A, ATG4C, ATG7, ATM, ATMIN, ATN1, ATOX1,
ATP10D, ATP5ME, ATP5MF, ATP5MF-PTCD1, ATP6V0B, ATP6V0D1, ATP6V0E2, ATP6V1D, ATP6V1E1, ATP6V1G1, ATP6V1G2, ATP7A, ATP9B, ATXN1, ATXN3, ATXN7L1, AUH, AXDND1, AXIN1, B3GALNT1, B3GALNT2, B3GAT3, B3GLCT, B4GALNT1, BACE1,
BACE2, BACH2, BAG1, BAIAP2, BAIAP2L1, BAK1, BAMBI, BARX2, BATF2, BAX, BBS10, BBS12, BBS5, BCAP29, BCAR3, BCAS4, BCAT2, BCL2L1, BCL2L10, BCL7C, BCOR, BCORP1, BCR, BCRP2, BDH2,
BDNF-AS, BECN1, BEND3, BET1L, BEX3, BHLHE41, BICDL3P, BICRA, BIK, BIRC2, BIRC3, BLM, BLOC1S2, BLOC1S5, BLOC1S5-TXNDC5, BMP1, BMP8A, BMPER, BMPR1B, BNC2, BNIP1, BNIP3L, BOD1L1, BOLA3, BOLA3-DT,
BOLL, BORCS5, BPGM, BPTF, BRAT1, BRD7, BRD9, BRWD3, BTBD1, BTBD17, BTBD18, BTBD7, BTC, BTD, BYSL, C1GALT1, C1QBP, C1QL4, C1R, C1RL, C1S, C2CD3, C2CD4A, C2CD4B, C2CD5,
CA13, CAB39, CAB39L, CACNG7, CACYBP, CAD, CADM1, CALB2, CALCOCO2, CALCRL, CALHM5, CALM1, CALR3, CAMK2D, CAMK4, CAMLG, CAMTA2, CAP1, CAPG, CAPN1, CAPN5, CAPN7, CARD8-AS1, CARM1, CARMIL1,
CASK, CASP10, CASP2, CASP3, CASP7, CASTOR3P, CATSPER2P1, CATSPER4, CATSPERD, CATSPERG, CATSPERT, CAV1, CAVIN2, CBLC, CBLL1, CBLN2, CBR4, CBS, CBY1, CC2D1B, CCBE1, CCDC107, CCDC127, CCDC13, CCDC138,
CCDC142, CCDC144A, CCDC144BP, CCDC144CP, CCDC149, CCDC150, CCDC159, CCDC163, CCDC25, CCDC59, CCDC6, CCDC63, CCDC69, CCDC7, CCDC74B, CCDC83, CCDC87, CCDC88A, CCDC90B, CCL2, CCND1, CCNL2, CCNT1, CCNYL1, CCPG1,
CCR1, CCSER1, CCT4, CCT6B, CCZ1, CCZ1B, CD109, CD24, CD274, CD38, CD80, CD82, CD8A, CDADC1, CDC14A, CDC25B, CDC27, CDC37L1, CDC42BPG, CDC42SE1, CDC50A, CDC73, CDCA8, CDH11, CDH2,
CDIPT, CDK17, CDK20, CDK5RAP3, CDK6, CDK9, CDKN2A, CDKN2B-AS1, CDKN2D, CDKN3, CDS2, CEBPA, CEBPB, CEBPZ, CELF1, CELF5, CEMIP, CEMIP2, CENATAC, CENPA, CENPB, CENPF, CENPV, CEP112, CEP120,
CEP126, CEP135, CEP20, CEP57L1, CEP63, CEP85, CERCAM, CERKL, CES3, CETN4P, CFAP251, CFAP58, CGB1, CGB2, CGRRF1, CHAC2, CHCHD5, CHD1L, CHD9, CHEK2, CHGB, CHMP3, CHMP5, CHMP6, CHN1,
CHST3, CHST7, CIAO3, CIB2, CIBAR1-DT, CIDEA, CIDEB, CIDECP1, CILK1, CIRBP-AS1, CIRSR, CISD2, CISD3, CISH, CITED2, CLASP1, CLCF1, CLCN3, CLDN1, CLDN6, CLEC18C, CLGN, CLIP3, CLK4, CLN5,
CLOCK, CLPB, CLTA, CLTB, CLTC, CLU, CLUL1, CMPK1, CMTM4, CMTR1, CNIH1, CNNM3, CNNM4, CNOT7, CNPY1, CNPY2, COA5, COBLL1, COCH, COG2, COG3, COG8, COIL, COL12A1, COL21A1,
COL4A1, COL4A2, COL5A1, COL6A4P1, COL8A2, COMMD2, COMMD6, COMMD8, COMTD1, COPG2, COPS2, COPS4, COPS8, COQ10A, COQ10B, COQ2, CORO1C, COX15, COX19, COX7A2, COX7B, CPAP, CPE, CPEB3, CPNE1,
CPNE4, CPNE8, CPOX, CPSF1, CPSF2, CPSF3, CRACR2A, CRBN, CREB3, CREB3L4, CREB5, CREBBP, CREG2, CRELD2, CREM, CRIPT, CRKL, CRLF3, CROT, CRTC3, CRYBB2P1, CSDE1, CSK, CSNK1G2, CSPP1,
CSRNP1, CSRNP2, CSTF2, CSTF2T, CSTF3, CT45A1, CT45A5, CT45A6, CT62, CTHRC1, CTNNA2, CTPS1, CTR9, CTSC, CUL4A, CUL5, CUL9, CUX1, CWF19L2, CXADR, CXCL2, CXCL3, CXCL5, CYB561, CYB561D1,
CYB5B, CYB5R4, CYBRD1, CYP1B1, CYP2R1, CYP4V2, CYP51A1, CYRIB, DAB2, DAGLA, DAPK1, DAPK2, DAPK3, DAZAP2, DBNDD1, DCAF12, DCAF16, DCAF17, DCBLD1, DCC, DCK, DCLRE1B, DCP1A, DCTN1, DCTPP1,
DCUN1D4, DDAH2, DDOST, DDX18, DDX20, DDX21, DDX46, DDX47, DDX50, DDX6, DDX60L, DECR1, DECR2, DEF6, DEF8, DEFB123, DENND1B, DENND2C, DENND4B, DENND6B, DENR, DET1, DGAT1, DGAT2, DHFR,
DHRS13, DHRS7, DHX34, DHX8, DIAPH1, DIMT1, DIP2B, DIRC3, DKKL1, DLD, DLL4, DLST, DMAC2, DMXL1, DNAAF10, DNAH11, DNAH7, DNAJB9, DNAJC11, DNAJC17, DNAJC22, DNAJC25, DNAJC25-GNG10, DNAJC7, DNLZ,
DNM1, DNM1L, DNMBP, DNMT3A, DNMT3B, DOC2B, DOC2GP, DOCK3, DOCK6, DONSON, DOP1A, DPEP3, DPH7, DPP8, DPP9, DPY19L1, DPYSL3, DRC1, DRC2, DTD1, DTWD1, DTWD2, DUSP1, DUSP11, DUSP12,
DUSP3, DUSP4, DUSP5, DUSP7, DYM, DYNC1I1, DYNC2H1, DYNC2I1, DYNLL1, DYNLT2, DYNLT5, EAF2, EAPP, EARS2, EBLN3P, ECE2, ECHDC2, ECI1, EDAR, EDIL3, EEA1, EEF1AKMT2, EEF1G, EEF2K, EFHD1,
EFHD2, EGFL7, EHD1, EHD2, EHD3, EHHADH, EI24, EID2, EID2B, EIF1B, EIF1B-AS1, EIF2AK3, EIF2B2, EIF2B4, EIF2D, EIF2S1, EIF3C, EIF3F, EIF3G, EIF4E1B, EIF4EBP3, EIF5B, ELAC2, ELAPOR2, ELAVL4,
ELL, ELL3, ELMO1, ELMO2, ELMOD1, ELMOD2, ELOVL2, ELOVL7, EMC8, EMC9, EMID1, EML1, EML3, EMP2, ENDOG, ENDOV, ENOSF1, ENOX1, ENPP4, ENTPD4, ENTPD7, EP300, EP400, EPB41L2, EPB41L4A-AS1,
EPDR1, EPHA1, EPHB1, EPM2A, EPN2, EPOR, EPRS1, ERBB3, ERCC5, ERCC6, ERCC6L, ERCC6L2-AS1, ERGIC2, ERI1, ERICH6, ERLEC1, ERLIN2, ERMN, ERMP1, ERO1A, ERP29, ESAM, ESPL1, ESR1, ESS2,
ESYT1, ESYT2, ETFDH, ETS2, ETV1, EXD1, EXD3, EXOC5, EXOG, EXOSC1, EXOSC4, EXOSC6, EXT2, EXTL3, EZR, F2R, F5, FABP5, FADS1, FADS2, FAF1, FAF2, FAM111A, FAM124A, FAM131C,
FAM133B, FAM161B, FAM162A, FAM168A, FAM171A2, FAM171B, FAM199X, FAM224A, FAM224B, FAM225A, FAM225B, FAM226A, FAM226B, FAM3C, FAM43A, FAM47E-STBD1, FAM50B, FAM66A, FAM66B, FAM66C, FAM66E, FAM76A, FAM78B, FAM89B, FAM8A1,
FANCG, FANCI, FARP1, FARS2, FASN, FASTKD5, FBLN1, FBXL13, FBXL7, FBXL8, FBXL9P, FBXO34, FBXO38, FBXO4, FBXO42, FBXO43, FBXO46, FBXO47, FBXO6, FBXO7, FBXO9, FBXW10, FBXW10B, FBXW5, FCHO2,
FCSK, FDX1, FGD6, FGF7, FGF9, FGFBP2, FGFR1, FGFR4, FGR, FHIP2A, FIBCD1, FIBP, FIS1, FITM2, FKBP1A, FKBP1A-SDCBP2, FKBP3, FLNB, FLRT3, FLT3LG, FLYWCH2, FNDC1, FNIP1, FNTB, FOSL2,
FOXA3, FOXJ1, FOXM1, FOXN2, FRG1, FRG1BP, FRK, FRMD4B, FRMD5, FRMD8, FRS3, FRY, FSCN1, FTCDNL1, FTSJ3, FUCA1, FUNDC1, FUT4, FUZ, FXN, FXR1, FXR2, FXYD7, FYN, FYTTD1,
FZD4, FZD8, G6PC3, GAA, GAB1, GABPB1-IT1, GABPB2, GAL3ST4, GALK1, GALK2, GALNT14, GALNT4, GALT, GAMT, GAPVD1, GAR1, GAS2L1, GAS2L3, GATA6, GATAD1, GATB, GBA1, GCH1, GCHFR, GCLM,
GDE1, GDF15, GDF6, GDPD1, GDPD2, GEM, GEMIN4, GEMIN7, GFER, GFM1, GGA2, GGACT, GGNBP1, GGT7, GGTA1P, GHITM, GIMAP2, GINS4, GJC3, GK5, GLB1L3, GLCE, GLIPR1L1, GLIPR1L2, GLIS3,
GLOD4, GLOD5, GLTP, GLUD2, GMEB1, GMFB, GMPS, GNAI1, GNAS, GNB1L, GNB4, GNPDA1, GNPDA2, GNPTAB, GOLM1, GOLM2, GOLPH3, GOLPH3L, GON4L, GORAB, GOSR1, GOT2, GPAT4, GPATCH2, GPATCH8,
GPBP1, GPCPD1, GPHN, GPKOW, GPR156, GPR160, GPR3, GPR37L1, GPR63, GPRASP1, GPRASP3, GPRC5A, GPRC5B, GPSM2, GPX8, GRAMD1C, GRAP, GRAPL, GREB1L, GRIK4, GRIN2C, GRIN3B, GRIPAP1, GRK2, GRK4,
GRPR, GSR, GSS, GSTA2, GSTA4, GSTM3, GSTP1, GSTZ1, GTF2B, GTF2E1, GTF2F1, GTF2H2C, GTF2H2C_2, GTF2I, GTF2IRD2, GTF2IRD2B, GTF3A, GTPBP10, GTPBP4, GTPBP8, GTSE1, GUCY1B1, GUCY1B2, GUCY2EP, GUF1,
GUK1, GULP1, GUSBP1, GUSBP4, GXYLT2, GYG1, GYS1, H1-1, H3C2, H4C11, H4C13, H4C14, H4C15, H4C2, H4C4, H4C5, H6PD, HAAO, HACD1, HACL1, HACL2, HADHA, HADHB, HAPLN2, HARS1,
HARS2, HAUS4, HAUS5, HAUS6, HAUS7, HAX1, HBEGF, HBQ1, HCFC1R1, HCG11, HCG25, HCN3, HDAC11, HDAC2, HDDC3, HEATR5A, HEBP1, HEBP2, HECTD2, HECW2, HELQ, HERC1, HERC3, HERC6, HERPUD2,
HES6, HEXB, HEXIM2, HEYL, HGF, HHIP, HIBADH, HIBCH, HIC1, HIF1AN, HINT1, HINT3, HIVEP2, HLCS, HM13, HMGA2, HMGB3P1, HMGN3, HMGN4, HMOX1, HMSD, HNRNPA0, HNRNPA1L2, HNRNPUL1, HOMER3,
HOOK2, HOXA11-AS, HOXA5, HOXA9, HOXB6, HOXC10, HOXD10, HPD, HPDL, HPS5, HPS6, HS1BP3, HS3ST1, HSBP1L1, HSD11B2, HSD17B10, HSD17B11, HSD17B6, HSD3B7, HSDL2, HSF2, HSF2BP, HSPA14, HSPA2, HSPA4L,
HSPH1, HTR1E, HTR7, HTR7P1, HTT-AS, HYAL3, HYCC1, HYCC2, HYOU1, IARS1, IBA57, ICE2, ID1, IDH1, IER2, IFFO1, IFI27L2, IFI35, IFIH1, IFITM2, IFITM3, IFNL2, IFRD2, IFT20, IFT38,
IFT43, IFT46, IFT70B, IGBP1, IGF1, IGSF9, IKBKE, IL10RA, IL12A, IL13RA1, IL15RA, IL17D, IL1RAP, IL6R, IL6ST, ILF2, ILK, IMPA1, IMPDH2, INCA1, INGX, INKA2, INO80D, INPP4A, INPP5D,
INPP5E, INSYN2B, INTS1, IPO13, IPO9, IQCB1, IQGAP2, IRAG1-AS1, IRAK2, IRAK4, IRF1, IRF9, ISG20, ISOC1, IST1, ITFG1, ITGA1, ITGA10, ITGA6, ITGAV, ITGB1, ITGB1BP1, ITGB3, ITM2C, ITPK1,
ITPRIPL2, IVNS1ABP, IWS1, IZUMO4, JADE1, JADE2, JAGN1, JAK2, JDP2, JMY, JUP, KANK1, KANSL2, KAT2B, KAT5, KAT6B, KAZALD1, KBTBD2, KBTBD7, KCNA4, KCNC1, KCNF1, KCNH1, KCNH4, KCNIP2,
KCNJ11, KCNJ6, KCNS1, KCNT1, KCTD10, KCTD12, KCTD18, KCTD19, KCTD5, KCTD6, KCTD8, KDELR1, KDM1A, KDM3B, KDM4A, KHDC1, KHDC4, KHK, KIAA0040, KIAA1191, KIAA1328, KIF21A, KIF22, KIF27, KIF9,
KIFAP3, KIFBP, KIFC3, KITLG, KIZ, KL, KLC2, KLHDC2, KLHDC9, KLHL18, KLHL24, KLHL27, KLHL3, KLHL35, KMO, KMT2E, KMT5A, KPNA3, KPNA5, KREMEN2, KRI1, KRIT1, KRT20, KRT7, KRT8,
KRTCAP2, KTI12, KYAT1, KYNU, LACC1, LAMA3, LAMB2, LAMC1, LAMC3, LAMTOR1, LAMTOR5, LATS2, LBX2, LCN10, LEMD3, LENG1, LEO1, LIMA1, LIMK2, LIMS1, LIN54, LIN7B, LIN7C, LIN9, LINC00114,
LINC00115, LINC00240, LINC00254, LINC00466, LINC00475, LINC00482, LINC00526, LINC01816, LINC02389, LIPT2, LIX1, LMBR1L, LMBRD1, LMBRD2, LMNB1, LMO1, LMTK2, LOH12CR2, LONP1, LONRF3, LPAR1, LPGAT1, LPIN1, LRATD2, LRCH4,
LRIF1, LRIG2, LRIG3, LRRC15, LRRC20, LRRC32, LRRC36, LRRC41, LRRC42, LRRC4C, LRRC59, LRRC71, LRRC75B, LRRC8A, LRRC8C, LRRC8C-DT, LRRC8D, LRRFIP2, LRRK2, LRRTM3, LRWD1, LSM11, LSM4, LTBR, LUC7L2,
LUZP1, LXN, LYPD6, LYPLAL1, LYRM2, LYSMD1, LZIC, MAB21L2, MACROH2A2, MAGEA8, MAGOHB, MALL, MAML2, MAMLD1, MAN2B2, MAN2C1, MANSC1, MAP2, MAP2K1, MAP2K2, MAP2K7, MAP3K10, MAP3K12, MAP3K15, MAP3K20,
MAP3K5, MAP3K6, MAP4K2, MAP4K3, MAP4K4, MAP4K5, MAP6D1, MAP7, MAPK1, MAPK14, MAPK1IP1L, MAPK8IP3, MAPKAPK3, MAPKBP1, MAPT, MARCHF3, MARCHF7, MARCHF8, MARS1, MARVELD2, MAST1, MASTL, MAT2A, MAT2B, MATCAP2,
MAU2, MB, MB21D2, MBD2, MBOAT1, MBTPS2, MCF2L, MCFD2, MCIDAS, MCM10, MCM3AP-AS1, MCM6, MDC1, MDM2, MDP1, ME1, MEAF6, MECR, MED12L, MED17, MED23, MED25, MED26, MED28, MED4,
MEGF10, MELTF, MELTF-AS1, MEOX2, MEST, MESTIT1, MET, METAP1D, METTL2A, METTL2B, METTL3, METTL5, METTL6, MFGE8, MFHAS1, MFSD2B, MGA, MGLL, MIB1, MICAL1, MICAL3, MICALL1, MICU2, MIEF1, MIEN1,
MIF4GD, MILIP, MINAR1, MINDY2, MIPEP, MIR100HG, MIR1247, MIR1281, MIR130A, MIR1322, MIR138-1, MIR145, MIR152, MIR1539, MIR155, MIR155HG, MIR184, MIR188, MIR1915, MIR197, MIR199A2, MIR22, MIR221, MIR23A, MIR3185,
MIR3188, MIR3199-2, MIR31HG, MIR330, MIR3939, MIR449C, MIR4515, MIR4521, MIR4645, MIR4683, MIR4707, MIR4729, MIR4741, MIR4794, MIR505, MIR541, MIR614, MIR663A, MIR718, MIS18BP1, MKKS, MKNK1, MKNK2, MKS1, MLEC,
MLH3, MLLT11, MLNR, MMAA, MMACHC, MME, MMP10, MMP14, MN1, MNAT1, MND1, MNMIP1, MOB1B, MOB2, MOB3A, MOB3B, MOGAT1, MON2, MORF4L2, MORN4, MOXD1, MPP2, MPZL2, MREG, MRGPRF,
MRM1, MRM3, MRPL12, MRPL17, MRPL23, MRPL3, MRPL34, MRPL37, MRPL38, MRPL39, MRPL40, MRPL42, MRPL44, MRPL47, MRPL52, MRPL55, MRPL57, MRPL58, MRPS11, MRPS2, MRPS30, MRPS33, MRPS6, MS4A15, MSH2,
MSL1, MSN, MT1DP, MTARC2, MTCH2, MTDH, MTERF1, MTERF3, MTFMT, MTG1, MTHFD1L, MTIF2, MTIF3, MTMR6, MTMR9, MTMR9LP, MTOR, MTRF1L, MUS81, MX1, MYBL1, MYC, MYCBPAP, MYD88, MYH10,
MYH7B, MYLIP, MYO18A, MYO1B, MYO1D, MYO5A, MYO9A, MYOF, MYSM1, MZT2A, MZT2B, N4BP1, N4BP2, N4BP2L1, N4BP2L2, N4BP3, NAA20, NAA80, NAAA, NABP2, NADK2, NAE1, NANP, NANS, NAPB,
NAPEPLD, NBEA, NBN, NBPF10, NCAPG2, NCBP2, NCEH1, NCKAP1, NCKIPSD, NCOA3, NCOA4, NCOA5, NCOR1, NDC1, NDOR1, NDRG1, NDST2, NDST3, NDUFA6, NDUFA7, NDUFAB1, NDUFAF4, NDUFB1, NDUFB10, NDUFB11,
NDUFB3, NDUFB7, NDUFB9, NDUFS6, NDUFV1, NDUFV3, NECAP1, NECAP2, NEDD4, NEFL, NEGR1, NEK10, NEK4, NEK5, NELFA, NEMF, NEURL2, NEURL3, NEXN, NF2, NFATC2, NFE2L3, NFKBIA, NFKBIL1, NFS1,
NFU1, NFYA, NGFR, NHEJ1, NHLRC1, NID1, NIP7, NIPAL2, NIPAL3, NIPSNAP2, NIPSNAP3A, NKAP, NKIRAS1, NKIRAS2, NKTR, NLE1, NLRX1, NME1, NME1-NME2, NME6, NMT2, NMUR1, NOB1, NOC3L, NOCT,
NOD1, NOL11, NOL12, NOL7, NOL9, NOM1, NOMO2, NOP10, NOP2, NOXA1, NPDC1, NPPC, NPR1, NPTX2, NPY1R, NPY2R, NR2C1, NR2E1, NR4A3, NRARP, NRF1, NRG2, NRGN, NRTN, NSG2,
NSMAF, NSMCE1, NSMCE4A, NSUN5P1, NT5C, NT5DC3, NTAN1, NTHL1, NTPCR, NTRK1, NTRK2, NTS, NUCB1, NUDT16L1, NUDT17, NUDT21, NUDT3, NUDT4, NUDT4B, NUDT7, NUDT9, NUMB, NUP160, NUP43, NUP62,
NUS1, NXF1, NXN, NXPH1, NXPH3, OAF, OAZ1, OCRL, ODAD1, ODAD3, ODAD4, OGFRL1, OLFML2A, OLFML3, OLIG1, OMA1, OR2L13, OS9, OSBPL6, OSBPL7, OSGEPL1, OSTF1, OTUD3, OTUD7B, OVCA2,
OXCT1, OXR1, OXTR, P2RX4, P2RY2, P4HA1, P4HTM, PABPC4, PACC1, PACS2, PAFAH2, PAG1, PAICS, PAIP2, PAK1, PAK2, PAK6, PALM3, PAN2, PANK2, PARD6A, PARK7, PARL, PARM1, PARP1,
PARP14, PARP3, PARVA, PAXBP1, PBLD, PCBP2, PCCB, PCDH1, PCDH15, PCDHA1, PCDHA10, PCDHA12, PCDHA13, PCDHA2, PCDHA3, PCDHA4, PCDHA5, PCDHA6, PCDHA7, PCDHA8, PCDHAC1, PCDHB10, PCDHB11, PCDHB12, PCDHB13,
PCDHB14, PCDHB18P, PCDHB2, PCDHB3, PCDHB4, PCDHB5, PCDHB6, PCDHB7, PCDHB8, PCDHB9, PCDHGA10, PCDHGA11, PCDHGA12, PCDHGA2, PCDHGA3, PCDHGA4, PCDHGA5, PCDHGA6, PCDHGA7, PCDHGA9, PCDHGB1, PCDHGB2, PCDHGB3, PCDHGB4, PCDHGB5,
PCDHGB6, PCDHGB7, PCDHGC3, PCGF1, PCGF5, PCID2, PCK2, PCNA, PCNX1, PCP4, PCSK5, PDCD11, PDCD2, PDCL3, PDE3B, PDE4A, PDE5A, PDGFD, PDGFRL, PDIA3, PDLIM1, PDLIM7, PDRG1, PDS5A, PDS5B,
PDSS2, PDXK, PDZD7, PDZD9, PEAR1, PEG10, PELI1, PELI2, PES1, PEX1, PEX12, PEX6, PF4V1, PFDN4, PFDN5, PFKFB2, PGAM1, PGAP3, PGBD2, PGD, PGM2, PHAX, PHC3, PHF19, PHF6,
PHF7, PHIP, PHKB, PHKG1, PHTF1, PHTF2, PIAS2, PICK1, PIERCE2, PIGC, PIGF, PIGH, PIGO, PIH1D2, PIK3IP1, PIKFYVE, PIN1, PINK1, PINX1, PIP5K1C, PIPOX, PIR, PISD, PITPNA, PKD2L2,
PKHD1, PKHD1L1, PKIA, PKIG, PKN2, PKN3, PKNOX2, PLA2G3, PLAA, PLAAT4, PLCB2, PLCB3, PLCD3, PLCXD2, PLEKHA6, PLEKHA8P1, PLEKHG2, PLEKHH1, PLEKHH3, PLEKHJ1, PLK3, PLPBP, PLPP3, PLPP6, PLS1,
PLVAP, PLXNB3, PMPCB, PMS1, PNO1, PNPLA4, PODNL1, POFUT1, POFUT2, POFUT3, POLDIP2, POLDIP3, POLE2, POLE3, POLH, POLM, POLR1F, POLR1H, POLR2C, POLR2D, POLR2F, POLR2H, POLR2J, POLR2J2, POLR2J3,
POLR2J4, POLR2M, POLR3A, POLR3B, POLR3E, POLRMT, POMT2, PON3, POP1, POPDC1, POU2F1, POU5F2, PPA2, PPARD, PPAT, PPCS, PPIB, PPID, PPIF, PPIH, PPIL4, PPIP5K1, PPM1F, PPM1H, PPM1K,
PPM1N, PPOX, PPP1CA, PPP1CB, PPP1R14A, PPP1R37, PPP1R3B, PPP1R3D, PPP1R7, PPP1R9A, PPP2CB, PPP3CC, PPP4R3B, PPP6C, PPRC1, PPT1, PRAF2, PRAME, PRCD, PRDM1, PRDM4, PRDX2, PRDX3, PRDX5, PREP,
PREX2, PRICKLE2, PRICKLE3, PRIM1, PRIMPOL, PRKAA1, PRKAB1, PRKAB2, PRKAG1, PRKCA, PRKCG, PRKCH, PRKCQ, PRKRA, PRMT7, PROSER1, PRPF18, PRPF40B, PRPF6, PRPSAP1, PRR16, PRR23B, PRRC2C, PRSS12, PRSS21,
PRSS30P, PRSS48, PRSS50, PRTFDC1, PRTG, PSAT1, PSD3, PSMA1, PSMB4, PSMB7, PSMC3IP, PSMC4, PSMD10, PSMD11, PSMD3, PSMD5, PSMD6, PSMD8, PSMD9, PSME3IP1, PSMG4, PTBP1, PTBP3, PTGER1, PTGR2,
PTGS2, PTK2, PTP4A2, PTPN1, PTPN13, PTPN18, PTPRE, PTPRK, PTPRM, PTPRU, PUF60, PUS7, PUS7L, PXDC1, PXN, PXYLP1, PYGO2, PYROXD1, QDPR, QRFP, QRICH1, QSOX1, R3HCC1, RAB10, RAB11A,
RAB11FIP2, RAB12, RAB14, RAB18, RAB1A, RAB21, RAB24, RAB27B, RAB2B, RAB32, RAB3IP, RAB4B, RAB4B-EGLN2, RAB6A, RAB8A, RABGGTA, RABL2B, RABL3, RAD21-AS1, RAD51, RAD51D, RAD9A, RADIL, RAET1G, RAI1,
RAI14, RALGAPA1, RALGAPB, RANBP9, RANGAP1, RAP2C, RAPGEF3, RARRES1, RARS1, RASGEF1C, RASGRF2, RASGRP1, RAX, RBBP6, RBBP8, RBBP9, RBM10, RBM12, RBM15B, RBM17, RBM19, RBM25, RBM34, RBM45, RBM48,
RBM8A, RBMXL2, RBPJL, RCAN2, RCC2, RCOR3, RDX, REEP5, REL, RELT, REPS1, RERG, RETREG2, REV1, REXO2, RFC2, RFESD, RFFL, RFK, RFXAP, RGMB, RGPD5, RGPD6, RGPD8, RGS20,
RGS22, RGS7BP, RGS9, RHCG, RHEBL1, RHOC, RHOJ, RHOT1, RHOT2, RIDA, RIF1, RIGI, RILPL2, RIMS1, RINT1, RIOK1, RIPK2, RIT1, RMDN1, RNASE4, RNASEH2A, RND1, RND3, RNF123, RNF135,
RNF138P1, RNF141, RNF144A, RNF144B, RNF146, RNF149, RNF150, RNF152, RNF19B, RNF2, RNF214, RNF215, RNF216, RNF216P1, RNF217-AS1, RNF220, RNF224, RNF39, RNF43, RNF6, RNF7, RNLS, RNPC3, RNU4ATAC, ROM1,
ROMO1, ROR1, ROR2, RP9, RP9P, RPGR, RPIA, RPL10A, RPL10L, RPL11, RPL22L1, RPL23A, RPL23AP82, RPL24, RPL26, RPL26L1, RPL29, RPL3, RPL36, RPL36A, RPL36A-HNRNPH2, RPL37A, RPL38, RPL5, RPL7L1,
RPLP0, RPP14, RPP40, RPRD1A, RPRM, RPS10, RPS10-NUDT3, RPS15, RPS17, RPS20, RPS28, RPS3A, RPS4X, RPSA, RRAGA, RRP1, RRP12, RRP8, RRS1, RSAD1, RSBN1L, RSF1, RSL24D1, RSPH3, RSPH4A,
RSPO3, RTL5, RTN3, RTN4R, RUBCN, RUFY2, RUFY4, RUNX1T1, RUSC2, RWDD1, RWDD3, RWDD4, RYBP, S100A10, S1PR4, SAAL1, SACK1D, SAE1, SAMD10, SARAF, SAT1, SAV1, SBK2, SCAF11, SCAF8,
SCAI, SCAMP1, SCAMP2, SCAP, SCARA5, SCARF1, SCARNA2, SCD5, SCG2, SCGB2A1, SCN2A, SCN3A, SCN9A, SCNM1, SCNN1G, SCO1, SCO2, SCRN2, SCRN3, SDC1, SDC2, SDF2L1, SDHAF1, SDHAP3, SEC14L1,
SEC22C, SEC23A, SEC24B, SEC24D, SEC62, SECISBP2L, SELENOT, SELENOV, SELL, SEMA3A, SEMA3F, SEMA3G, SEMA5B, SEMA6D, SEPTIN2, SEPTIN7P2, SERF2, SERINC1, SERINC3, SERPINB9, SERPINE1, SERTAD2, SESN1, SETD1A, SETDB1,
SETDB2, SF1, SF3A3, SF3B1, SFI1, SFN, SFR1, SFRP4, SFXN3, SFXN4, SGCE, SGF29, SGK1, SGPL1, SGPP1, SGSM3, SGTA, SH3BGRL3, SH3GL1, SH3GLB1, SH3KBP1, SH3PXD2A, SH3RF1, SHC4, SHCBP1,
SHLD2, SHOX2, SHPK, SHROOM4, SHTN1, SIKE1, SIPA1, SIRT1, SIRT4, SIRT7, SKIC3, SKIL, SKP2, SLAIN2, SLC10A7, SLC11A2, SLC12A2, SLC14A2, SLC16A14, SLC16A9, SLC17A9, SLC19A1, SLC19A2, SLC20A1, SLC25A11,
SLC25A18, SLC25A19, SLC25A20, SLC25A22, SLC25A32, SLC25A37, SLC25A38, SLC25A4, SLC25A42, SLC25A44, SLC25A45, SLC25A48, SLC25A5-AS1, SLC25A51, SLC25A6, SLC26A6, SLC27A2, SLC29A1, SLC29A3, SLC2A1, SLC2A10, SLC30A5, SLC31A2, SLC35A1, SLC35A2,
SLC35B1, SLC35B2, SLC35B4, SLC35E2B, SLC35G2, SLC36A1, SLC37A2, SLC37A3, SLC37A4, SLC38A11, SLC38A4, SLC39A1, SLC39A13, SLC39A6, SLC3A2, SLC40A1, SLC44A3, SLC48A1, SLC4A9, SLC50A1, SLC5A10, SLC5A3, SLC5A6, SLC60A2, SLC61A1,
SLC6A15, SLC6A17, SLC7A6OS, SLC9A4, SLC9A5, SLCO4C1, SLK, SLTM, SMAD5, SMAGP, SMARCC2, SMARCD1, SMCP, SMPD2, SMPDL3B, SMTNL2, SNAPC2, SNAPC3, SNAPC5, SNAPIN, SNAR-G1, SNAR-G2, SNAR-H, SNAR-I, SNCB,
SNHG11, SNHG12, SNHG20, SNHG7, SNORA17A, SNORA4, SNORA50C, SNORA52, SNORD100, SNORD103C, SNORD111B, SNORD115-47, SNORD1C, SNORD50A, SNORD50B, SNORD52, SNORD54, SNORD78, SNORD96A, SNPH, SNRK, SNRNP40, SNRNP48, SNRPB2, SNRPD1,
SNRPE, SNU13, SNW1, SNX10, SNX13, SNX14, SNX16, SNX17, SNX18, SNX19, SNX2, SNX29P1, SNX3, SNX7, SNX9, SOAT1, SOCS1, SOCS2, SOCS4, SOCS5, SOD1, SORCS2, SORL1, SOS1, SOX13,
SP4, SPAST, SPATA20, SPATS2, SPECC1, SPECC1L, SPEF1, SPEF2, SPG11, SPHK1, SPINK2, SPOCD1, SPOCK1, SPRYD4, SPRYD7, SPSB2, SPTB, SPTLC2, SPTSSB, SPTY2D1, SQLE, SREBF2, SREK1IP1, SRF, SRGAP1,
SRGAP3, SRP9, SRRM3, SRRT, SRSF10, SRSF3, SRSF4, SRSF5, SRSF8, SRSF9, SRXN1, SSB, SSBP1, SSBP4, SSNA1, SSR3, SSR4, SSRP1, ST3GAL5, ST6GALNAC2, STAB1, STAG1, STAG2, STAM2, STAMBPL1,
STARD10, STARD3, STARD4, STARD7, STAU2, STEAP1, STEAP1B, STEAP2, STIL, STIM2, STIP1, STK17A, STK3, STK4, STOML1, STOX1, STRIP2, STX10, STX11, STX16, STX16-NPEPL1, STX18, STX18-AS1, STX3, STX8,
STXBP3, STYK1, STYX, SUFU, SUGT1, SUGT1P3, SULF2, SUMF2, SUPT20H, SV2B, SVIL, SVIP, SYCE3, SYCP2L, SYN1, SYNE2, SYNJ2, SYNM, SYS1, SYS1-DBNDD2, TAB1, TACR1, TADA1, TADA2B, TADA3,
TAF12, TAF1C, TAF5, TAFA2, TALDO1, TAMM41, TATDN1, TBC1D10B, TBC1D14, TBC1D19, TBC1D20, TBC1D22A, TBC1D25, TBC1D2B, TBC1D9B, TBCE, TBL2, TBPL1, TBPL2, TBX1, TBX21, TBX3, TBX6, TCAM1P, TCEAL1,
TCERG1, TCF25, TCHP, TCTN3, TDRD7, TDRKH, TEF, TEN1, TEN1-CDK3, TESK2, TEX22, TEX261, TFAM, TFAP4, TFIP11, TFPI2, TGDS, TGFB1, TGFB3, TGFBI, TGM2, TGS1, THAP2, THAP8, THBD,
THOC2, THOC5, THUMPD1, THUMPD3, THYN1, TIAM1, TICAM1, TIGD4, TIGD7, TIMCC, TIMM10B, TIMM17A, TIMP2, TINAGL1, TINF2, TIPARP, TIPARP-AS1, TIPRL, TK1, TLCD1, TLCD5, TLE3, TLL2, TLN1, TLR1,
TLR10, TLR5, TLR6, TM2D3, TM6SF1, TM7SF2, TM7SF3, TM9SF3, TMBIM1, TMBIM4, TMBIM6, TMC7, TMCO6, TMED1, TMED3, TMED8, TMEM106A, TMEM106C, TMEM107, TMEM11, TMEM116, TMEM120A, TMEM131L, TMEM132E, TMEM134,
TMEM135, TMEM145, TMEM14A, TMEM150A, TMEM150C, TMEM154, TMEM167A, TMEM170A, TMEM179, TMEM179B, TMEM18, TMEM184A, TMEM192, TMEM201, TMEM203, TMEM205, TMEM208, TMEM221, TMEM222, TMEM223, TMEM242, TMEM255B, TMEM272, TMEM35A, TMEM41A,
TMEM41B, TMEM44, TMEM51, TMEM54, TMEM63A, TMEM65, TMF1, TMOD3, TMOD4, TMPRSS12, TMSB10, TMSB4Y, TMT1B, TMTC4, TMX1, TMX4, TNFAIP3, TNFRSF10A, TNFRSF10B, TNFRSF10D, TNFRSF14, TNFRSF21, TNFSF4, TNPO1, TNR,
TNS1, TNS3, TOB2, TOMM20L, TOMM22, TOMM34, TOMM6, TOMM7, TONSL, TOP2B, TOR1AIP1, TOR1AIP2, TOR2A, TOX4, TP53, TP53BP1, TP53BP2, TP53I11, TPCN1, TPD52L1, TPGS2, TPH2, TPM1, TPP2, TPPP3,
TPR, TPST1, TPTE2P1, TRA2A, TRA2B, TRADD, TRAF3IP2, TRAF6, TRAM1, TRAPPC11, TRAPPC12, TRAPPC3, TRAPPC5, TRAPPC6A, TRAPPC6B, TREX1, TRIB1, TRIB2, TRIB3, TRIM14, TRIM3, TRIM37, TRIM41, TRIM44, TRIM52,
TRIOBP, TRIP11, TRIP13, TRIP4, TRMT10B, TRMT10C, TRMT2A, TRO, TRPC4AP, TRPT1, TSC2, TSC22D3, TSEN2, TSFM, TSLIG3C, TSNAXIP1, TSPAN16, TSPAN6, TSPEAR, TSSK3, TSSK6, TSTD2, TTC13, TTC19, TTC21B,
TTC31, TTC32, TTC33, TTC39B, TTC5, TTC7B, TTF2, TTLL1, TTLL4, TTPAL, TTYH1, TUBA4A, TUBB2A, TUBBP5, TUBE1, TUBGCP3, TUBGCP5, TUFM, TULP3, TUT7, TWSG1, TXLNA, TXNRD1, TYSND1, TYW2,
TYW3, TYW5, U2AF1, U2AF2, UBA6, UBA6-DT, UBAC1, UBAP1, UBAP2, UBASH3B, UBE2D1, UBE2I, UBE2K, UBE2L6, UBE2O, UBE2Q2P1, UBE2Z, UBE3A, UBE3C, UBE3D, UBFD1, UBL7, UBOX5, UBQLN2, UBQLN4,
UBR2, UBR3, UBR7, UBTD2, UBTF, UBXN2B, UBXN4, UBXN8, UCHL5, UCN2, UGDH, UGP2, ULBP1, ULK2, ULK3, UNC13B, UNC50, UNC5B, UNC79, UPP1, UQCRC1, UQCRQ, UROS, USP15, USP2,
USP21, USP25, USP33, USP36, USP38, USP4, USP42, USP51, UTP23, UTP25, UTP3, UTP6, UTS2B, VCF1, VCF2, VCL, VDR, VEZT, VGLL2, VHL, VIRMA, VMA12, VPS11, VPS13A, VPS13C,
VPS13D, VPS18, VPS25, VPS26C, VPS33A, VPS33B, VPS36, VPS37A, VPS37D, VPS4A, VPS72, VPS8, VTA1, VTI1A, VTI1B, VTN, WBP2, WDFY2, WDFY3-AS2, WDHD1, WDR18, WDR19, WDR27, WDR4, WDR41,
WDR44, WDR54, WDR5B, WDR62, WDR7, WDR70, WFDC10A, WFDC3, WIF1, WIPF2, WLS, WNK1, WNT11, WRAP73, WRNIP1, WSCD2, WWC3, XBP1, XKR8, XPNPEP3, XPO4, XPO5, XPOT, XPR1, XRCC4,
XRN2, XTBD1, XXYLT1, XYLB, YARS2, YDJC, YEATS4, YJU2, YKT6, YLPM1, YME1L1, YTHDC2, YTHDF2, ZBBX, ZBED11, ZBTB11, ZBTB33, ZBTB34, ZBTB39, ZBTB40, ZBTB45, ZBTB8A, ZBTB8B, ZC3H10, ZC3H12C,
ZC3H12D, ZC3H13, ZC3H14, ZC3H6, ZC3H7A, ZC3H7B, ZC3HAV1, ZC3HAV1L, ZC4H2, ZCCHC12, ZCCHC14, ZCCHC17, ZCCHC4, ZCCHC9, ZDHHC1, ZDHHC16, ZDHHC18, ZDHHC2, ZDHHC22, ZDHHC5, ZDHHC6, ZDHHC8BP, ZDHHC9, ZEB2, ZFAND2B,
ZFAND4, ZFC3H1, ZFP64, ZFY, ZFYVE28, ZFYVE9, ZKSCAN2, ZMIZ1, ZMPSTE24, ZMYM6, ZMYND11, ZNF114, ZNF133, ZNF138, ZNF140, ZNF148, ZNF174, ZNF18, ZNF180, ZNF181, ZNF205-AS1, ZNF212, ZNF219, ZNF22, ZNF221,
ZNF23, ZNF234, ZNF236, ZNF24, ZNF25, ZNF251, ZNF256, ZNF266, ZNF268, ZNF274, ZNF275, ZNF280A, ZNF280C, ZNF282, ZNF3, ZNF326, ZNF337, ZNF34, ZNF341, ZNF346, ZNF354A, ZNF354B, ZNF362, ZNF384, ZNF398,
ZNF416, ZNF417, ZNF420, ZNF425, ZNF438, ZNF462, ZNF490, ZNF502, ZNF507, ZNF525, ZNF546, ZNF548, ZNF554, ZNF555, ZNF559, ZNF559-ZNF177, ZNF565, ZNF566, ZNF568, ZNF582, ZNF583, ZNF585B, ZNF589, ZNF593, ZNF594,
ZNF600, ZNF607, ZNF611, ZNF620, ZNF621, ZNF627, ZNF638, ZNF649, ZNF655, ZNF670, ZNF670-ZNF695, ZNF674, ZNF691, ZNF696, ZNF697, ZNF70, ZNF704, ZNF746, ZNF747, ZNF75A, ZNF75D, ZNF761, ZNF765, ZNF767P, ZNF770,
ZNF772, ZNF783, ZNF785, ZNF786, ZNF804B, ZNF805, ZNF814, ZNF815P, ZNF829, ZNF83, ZNF843, ZNF880, ZNHIT2, ZNHIT6, ZNRF2, ZRANB2, ZSCAN12, ZSCAN2, ZSCAN21, ZSCAN29, ZSWIM8, ZW10, ZXDA, ZYG11A
